Organism: Homo sapiens
Source: Harmonizome dataset CTD Gene-Disease Associations
Set type: disease
Association: gene-disease associations by manual literature curation
Measurement: association by literature curation

Genes (1):
MTTP

Set: Abetalipoproteinemia
A hypolipoproteinemia that is characterized by an inablility to fully absorb dietary fats, cholesterol and fat-soluble vitamins, has_physical_basis_in an autosomal recessive disorder of lipid metabolism caused by mutation of the microsomal triglyceride transfer protein that catalyzes the transport of lipids (TRIGLYCERIDES; CHOLESTEROL ESTERS; PHOSPHOLIPIDS) and is required in the secretion of BETA-LIPOPROTEINS (low density lipoproteins or LDL). (Human Disease Ontology, DOID_1386)
Link: http://ctdbase.org/detail.go?type=disease&acc=MESH:D000012
